Organism: Homo sapiens
Source: Enrichr library lncHUB lncRNA Co-Expression
Set type: genes whose expression correlates most with the named gene across public RNA-seq samples
Resource: https://amp.pharm.mssm.edu/lnchub/

Genes (100):
- PNMA8B (PNMA family member 8B)
- CA11 (carbonic anhydrase 11 (inactive))
- SNAP25 (synaptosome associated protein 25)
- DLG4 (discs large MAGUK scaffold protein 4)
- SULT4A1 (sulfotransferase family 4A member 1)
- SLC4A10 (solute carrier family 4 member 10)
- CLCN4 (Cl-/H+ antiporter 4)
- OLFM1 (olfactomedin 1)
- RBFOX1 (RNA binding fox-1 homolog 1)
- MYT1L (myelin transcription factor 1 like)
- PTPN5 (protein tyrosine phosphatase non-receptor type 5)
- NCS1 (neuronal calcium sensor 1)
- SLC12A5 (solute carrier family 12 member 5)
- CYRIA (CYFIP related Rac1 interactor A)
- CAMK2B (calcium/calmodulin dependent protein kinase II beta)
- MICU3 (mitochondrial calcium uptake 3)
- NPM2 (nucleophosmin/nucleoplasmin 2)
- PHF24 (PHD finger protein 24)
- FBXL16 (F-box and leucine rich repeat protein 16)
- PCDH8 (protocadherin 8)
- SLC6A7 (solute carrier family 6 member 7)
- GABRA4 (gamma-aminobutyric acid type A receptor subunit alpha4)
- TEF (TEF transcription factor, PAR bZIP family member)
- BEX2 (brain expressed X-linked 2)
- SCN2A (sodium voltage-gated channel alpha subunit 2)
- CHN1 (chimerin 1)
- LRRC7 (leucine rich repeat containing 7)
- GRIN1 (glutamate ionotropic receptor NMDA type subunit 1)
- CACNG8 (calcium voltage-gated channel auxiliary subunit gamma 8)
- KCNJ4 (potassium inwardly rectifying channel subfamily J member 4)
- NPTXR (neuronal pentraxin receptor)
- PACSIN1 (protein kinase C and casein kinase substrate in neurons 1)
- MTCH1 (mitochondrial carrier 1)
- DDN (dendrin)
- MPPED1 (metallophosphoesterase domain containing 1)
- SYN1 (synapsin I)
- SPRYD3 (SPRY domain containing 3)
- DLGAP3 (DLG associated protein 3)
- STXBP5L (syntaxin binding protein 5L)
- HPCAL4 (hippocalcin like 4)
- FAM218A (family with sequence similarity 218 member A)
- TSPYL4 (TSPY like 4)
- CYP46A1 (cytochrome P450 family 46 subfamily A member 1)
- KCTD2 (potassium channel tetramerization domain containing 2)
- MAGEE1 (MAGE family member E1)
- BRSK1 (BR serine/threonine kinase 1)
- CNKSR2 (connector enhancer of kinase suppressor of Ras 2)
- DOCK3 (dedicator of cytokinesis 3)
- STX1B (syntaxin 1B)
- PRKAR1B (protein kinase cAMP-dependent type I regulatory subunit beta)
- GPRASP2 (G protein-coupled receptor associated sorting protein 2)
- KCNS2 (potassium voltage-gated channel modifier subfamily S member 2)
- PHYHIP (phytanoyl-CoA 2-hydroxylase interacting protein)
- ERC2 (ELKS/RAB6-interacting/CAST family member 2)
- TAFA1 (TAFA chemokine like family member 1)
- HIPK4 (homeodomain interacting protein kinase 4)
- NAP1L2 (nucleosome assembly protein 1 like 2)
- KCNV1 (potassium voltage-gated channel modifier subfamily V member 1)
- SNRPN (small nuclear ribonucleoprotein polypeptide N)
- GABRB3 (gamma-aminobutyric acid type A receptor subunit beta3)
- CCK (cholecystokinin)
- NCDN (neurochondrin)
- SEPTIN5 (septin 5)
- SLC17A7 (solute carrier family 17 member 7)
- OR14I1 (olfactory receptor family 14 subfamily I member 1)
- C16orf46 (chromosome 16 open reading frame 46)
- RAB3A (RAB3A, member RAS oncogene family)
- ZSCAN18 (zinc finger and SCAN domain containing 18)
- PNMA8A (PNMA family member 8A)
- CAMKV (CaM kinase like vesicle associated)
- CREG2 (cellular repressor of E1A stimulated genes 2)
- NAPB (NSF attachment protein beta)
- KCTD8 (potassium channel tetramerization domain containing 8)
- GALNT9 (polypeptide N-acetylgalactosaminyltransferase 9)
- CALM3 (calmodulin 3)
- BSN (bassoon presynaptic cytomatrix protein)
- CAMK2A (calcium/calmodulin dependent protein kinase II alpha)
- AMIGO1 (adhesion molecule with Ig like domain 1)
- HTR5A (5-hydroxytryptamine receptor 5A)
- NRGN (neurogranin)
- FBXO44 (F-box protein 44)
- SNCB (synuclein beta)
- CACNG3 (calcium voltage-gated channel auxiliary subunit gamma 3)
- BEX4 (brain expressed X-linked 4)
- CHD5 (chromodomain helicase DNA binding protein 5)
- EID2B (EP300 interacting inhibitor of differentiation 2B)
- DNM1 (dynamin 1)
- LYRM9 (LYR motif containing 9)
- ARHGDIG (Rho GDP dissociation inhibitor gamma)
- GRIN2B (glutamate ionotropic receptor NMDA type subunit 2B)
- AGBL4 (AGBL carboxypeptidase 4)
- SNURF (SNRPN upstream open reading frame)
- SYN2 (synapsin II)
- SCN2B (sodium voltage-gated channel beta subunit 2)
- PRKCG (protein kinase C gamma)
- PRRT2 (proline rich transmembrane protein 2)
- DNAJC6 (DnaJ heat shock protein family (Hsp40) member C6)
- DLG2 (discs large MAGUK scaffold protein 2)
- FRMPD4 (FERM and PDZ domain containing 4)
- VAMP2 (vesicle associated membrane protein 2)

Gene list: LINC02714
